Organism: Mus musculus
Source: Alliance of Genome Resources disease annotations
Evidence codes: IEA electronic annotation; TAS traceable author statement

Associated genes (1):
- Gamt: implicated via orthology, IEA based on GAMT (Hsa) | implicated, TAS (Gamt<tm1Isb>) PMID:15028668

Disease: guanidinoacetate methyltransferase deficiency
A cerebral creatine deficiency syndrome that is characterized by severe intellectual disability, seizures, speech problems and involuntary movements, has material basis in homozygous or compound heterozygous mutation in the GAMT gene on chromosome 19p13.
Identifier: DOID:0050799
Synonyms: CCDS2; cerebral creatine deficiency syndrome 2; creatine deficiency syndrome due to GAMT deficiency; DEFICIENCY OF GUANIDINOACETATE METHYLTRANSFERASE; GAMT deficiency
Parent terms: is a cerebral creatine deficiency syndrome; is a movement disease; is a Language Development Disorders
